Organism: Arabidopsis thaliana
Source: miEAA, NPInter mature

microRNAs (2):
ath-miR5997, ath-miR837-5p

microRNA set: AT5G23360
